Relations of Homo sapiens ZFAND1 in curated interaction databases, through Pathway Commons

ZFAND1 interacts with CUL3 (BioGRID) [PMID 35563538]; ELAVL1 (BioGRID) [PMID 19322201]; ERBB2 (IntAct/BioGRID) [PMID 31980649]; GPR35 (IntAct/BioGRID) [PMID 28298427]; NHERF2 (BioGRID) [PMID 35831314]; PRKN (BioGRID) [PMID 35256949]; PSMA1 (BioGRID) [PMID 29804830]; PSMA3 (BioGRID) [PMID 29804830]; PSMC4 (BioGRID) [PMID 29804830]; PSMC5 (BioGRID) [PMID 29804830]; PSMD1 (BioGRID) [PMID 29804830]; RBM22 (BioGRID) [PMID 35831314]; SMAD4 (BioGRID) [PMID 31932471]; SNX27 (BioGRID) [PMID 34315543]; TRMT5 (BioGRID) [PMID 35831314]; VCP (BioGRID) [PMID 29804830, 34739333].